Organism: Mus musculus
Source: Gene Ontology annotations
Aspect: biological process
Evidence codes: IEA electronic annotation

Genes annotated directly (1):
- Ripk2 (receptor (TNFRSF)-interacting serine-threonine kinase 2): involved in, IEA

Further genes annotated to more specific terms (54):
- Ywhae (tyrosine 3-monooxygenase/tryptophan 5-monooxygenase activation protein, epsilon polypeptide)
- Oas1f (2'-5' oligoadenylate synthetase 1F)
- Tirap (toll-interleukin 1 receptor (TIR) domain-containing adaptor protein)
- Myd88 (myeloid differentiation primary response gene 88)
- Gusb (glucuronidase, beta)
- Rnf115 (ring finger protein 115)
- Znrf1 (zinc and ring finger 1)
- Oas1d (2'-5' oligoadenylate synthetase 1D)
- Nmi (N-myc (and STAT) interactor)
- Tlr2 (toll-like receptor 2)
- Pik3ap1 (phosphoinositide-3-kinase adaptor protein 1)
- Tax1bp1 (Tax1 (human T cell leukemia virus type I) binding protein 1)
- Gdi1 (GDP dissociation inhibitor 1)
- Tnip3 (TNFAIP3 interacting protein 3)
- Tlr5 (toll-like receptor 5)
- Map3k7 (mitogen-activated protein kinase kinase kinase 7)
- Oas1a (2'-5' oligoadenylate synthetase 1A)
- Ap3b1 (adaptor-related protein complex 3, beta 1 subunit)
- Ticam1 (TIR domain containing adaptor molecule 1)
- Trim32 (tripartite motif-containing 32)
- Tnip2 (TNFAIP3 interacting protein 2)
- Traf6 (TNF receptor-associated factor 6)
- Ly96 (lymphocyte antigen 96)
- Oas1h (2'-5' oligoadenylate synthetase 1H)
- Chuk (conserved helix-loop-helix ubiquitous kinase)
- Tril (TLR4 interactor with leucine-rich repeats)
- Letmd1 (LETM1 domain containing 1)
- Irak1 (interleukin-1 receptor-associated kinase 1)
- Tmem126a (transmembrane protein 126A)
- Nfkbia (nuclear factor of kappa light polypeptide gene enhancer in B cells inhibitor, alpha)
- Oas1c (2'-5' oligoadenylate synthetase 1C)
- C1qtnf4 (C1q and tumor necrosis factor related protein 4)
- Lyn (Lyn proto-oncogene, Src family tyrosine kinase)
- Naglu (alpha-N-acetylglucosaminidase (Sanfilippo disease IIIB))
- Irak4 (interleukin-1 receptor-associated kinase 4)
- Tbk1 (TANK-binding kinase 1)
- Rela (Rela proto-oncogene, NFKB subunit)
- Irak2 (interleukin-1 receptor-associated kinase 2)
- Cav1 (caveolin 1, caveolae protein)
- Ecsit (ECSIT signalling integrator)
- Cd14 (CD14 antigen)
- Scimp (SLP adaptor and CSK interacting membrane protein)
- Lrrfip2 (leucine rich repeat (in FLII) interacting protein 2)
- Oas1e (2'-5' oligoadenylate synthetase 1E)
- Traf3 (TNF receptor-associated factor 3)
- Rab11fip2 (RAB11 family interacting protein 2 (class I))
- Rab13 (RAB13, member RAS oncogene family)
- Irf3 (interferon regulatory factor 3)
- Prkce (protein kinase C, epsilon)
- S100a14 (S100 calcium binding protein A14)
- Ticam2 (TIR domain containing adaptor molecule 2)
- Akt1 (Akt serine/threonine kinase 1)
- Sqstm1 (sequestosome 1)
- Tlr4 (toll-like receptor 4)

GO term: cell surface toll-like receptor signaling pathway
The series of molecular signals initiated by a ligand binding to a cell surface pattern recognition receptor (PRR) of the toll-like family.
Identifier: GO:0140895
Synonyms: cell surface TLR signaling pathway
Parent terms: is a cell surface pattern recognition receptor signaling pathway
Child terms with annotated genes: toll-like receptor 2 signaling pathway (5); toll-like receptor 4 signaling pathway (52); toll-like receptor 5 signaling pathway (2)
